Organism: Homo sapiens
Source: Enrichr library HuBMAP ASCT plus B augmented w RNAseq Coexpression
Set type: marker genes of a cell type
Resource: https://hubmapconsortium.github.io/ccf-asct-reporter/

Genes (101):
A2M, ABCA8, ABI3BP, ACTA2, ADAM33, ADAMTS2, ADAMTS5, ADGRF5, ADGRL4, ADH1B, ADH1C, ANGPTL1, ANGPTL2, AQP1, ASPN, ATP8B1, BGN, C1QTNF5, C1QTNF7, C1R, C1S, CCDC80, CDH11, CFH, CFI,
CLEC14A, CNTN3, COBLL1, COL14A1, COL15A1, COL16A1, COL1A2, COL3A1, COL6A3, CPXM2, CXCL12, DCN, DDR2, DPT, ECM2, ELN, FAM114A1, FAP, FBN1, FGF7, FIBIN, FILIP1L, FMO2, FMOD, FNDC1,
GIPC2, HEPH, IGFBP5, IGFBP7, IL1R1, IL33, ISLR, ITGA1, KDR, LAMA2, LAMA4, LDB2, LMO7, LMOD1, LOC100128497, LPP, LUM, LYVE1, MCTP2, MEDAG, MFAP4, MXRA5, MYLK, NAALADL2, NIPAL2,
OLFML1, PAMR1, PDGFRA, PDGFRB, PLA2R1, PLSCR4, PODN, POSTN, PRRX1, PTPRB, PTPRM, SEC16B, SEMA5A, SERPING1, SGCD, SHROOM4, SOD3, SPARCL1, SULF1, SVEP1, SYNPO2, TEK, THBS2, TNS1, VCAM1,
VWF

Gene set: Exc L5-6 Fezf2 Filip1L (id:222)
